Organism: Caenorhabditis elegans
Source: WormEnrichr library GO Biological Process GeneRIF Predicted zscore
Set type: genes predicted for the term from their co-expression with genes already linked to it

Genes (200):
ama-1, apc-17, arid-1, athp-1, attf-3, atx-2, B0511.12, bath-40, bltp-2, bris-1, C01F1.6, C10G11.6, C50F2.2, cand-1, cbd-1, cbp-1, cdk-12, ced-3, chc-1, cip-2A, cmtr-1, cnk-1, cogc-1, csk-1, cyld-1,
D1044.6, daf-2, denn-4, depd-5, dgk-4, dhhc-8, dip-2, dock-11, dpy-28, eel-1, efa-6, egl-27, egrh-3, F13B12.6, F41H10.3, F45F2.10, F53C11.5, F53F8.5, F56C9.10, fcho-1, fhip-1, fnip-2, fzr-1, gap-3, gck-4,
gex-3, gld-4, gldi-3, glp-1, gls-1, gpa-16, gsox-1, hcp-1, hecd-1, hex-3, hmp-2, hpo-11, hrpu-1, inpp-4B, ints-1, kin-4, larp-1, larp-5, lat-1, lem-2, let-526, let-711, let-765, lex-1, lin-13,
lin-36, lin-41, lin-45, lst-6, M01B12.4, M03C11.3, M04F3.5, M106.2, maco-1, magu-1, mask-1, max-2, mel-11, mel-28, mep-1, mig-38, mrck-1, mrp-4, mrp-7, mtm-10, mtm-3, nhl-2, nos-3, npp-14, npp-3,
npp-6, npp-7, npp-8, npp-9, ntl-4, par-3, par-4, pcf-11, phkb-1, pifk-1A, pigw-1, pis-1, plx-1, pod-1, pole-1, ppm-1.D, pqe-1, pqn-20, pqn-41, pqn-59, pqn-87, prp-8, psme-4, ptc-1, R10E4.11,
rabx-5, rbc-2, rbm-26, reps-1, rga-4, rict-1, rig-4, rin-1, rskn-1, sam-10, sas-1, sax-7, scc-2, scpr-1, sec-16A.1, sel-5, sel-8, set-16, sinh-1, slmp-1, smc-3, snf-6, snrp-200, sop-3, sqv-5,
src-1, ssl-1, sumv-1, sumv-2, sup-17, sur-2, T11G6.5, T19B4.5, T24B8.7, taf-6.2, tftc-1, tlk-1, tmem-131, tol-1, trcs-2, trpp-9, tsct-2, tsg-101, ttc-7, ubr-5, ubxn-3, unc-26, unc-34, unc-40, unc-71,
vab-1, vps-15, vps-50, W04A8.6, wnk-1, wve-1, xpo-1, Y41D4B.4, Y48G1C.8, Y50D7A.8, Y56A3A.16, Y57A10A.31, Y59A8B.21, Y71F9B.6, Y71G12B.13, Y75B8A.13, Y77E11A.7, Y79H2A.3, Y92H12A.5, Y92H12BR.7, zfp-1, zfr-1, ZK688.5, ztf-20, zyg-9

Set: protein processing (GO:0016485)
